Organism: Drosophila melanogaster
Source: Alliance of Genome Resources curated wild-type expression

Genes expressed here (1):
- Pdf (Pigment-dispersing factor): (pupal stage, immunohistochemistry) PMID:9087517

Structure: pupal s-LNv Pdf neuron
Pupal s-LNv that expresses Pdf (FBgn0023178). There are four of these per cluster of pupal s-LNv neurons.
Identifier: FBbt:00100173
Synonyms: small PDFMe
Parent terms: is a anterior ectoderm derivative; is a neurosecretory cell of brain; is a pupal Pdf neuron; is a pupal s-LNv neuron
